GO term: somatic recombination of immunoglobulin genes involved in immune response
Species: Rattus norvegicus
Database: Gene Ontology annotations
Description: The process in which immunoglobulin genes are formed through recombination of the germline genetic elements, also known as immunoglobulin gene segments, within a single locus following the induction of and contributing to an immune response.
Identifier: GO:0002204
Parent terms: is a somatic diversification of immunoglobulins involved in immune response; is a somatic recombination of immunoglobulin gene segments
Child terms with annotated genes: isotype switching (22)
Aspect: biological process
Evidence codes: IBA biological aspect of ancestor; ISO sequence orthology

Genes annotated directly (2):
- Mlh1 (mutL homolog 1): acts upstream of or within, ISO
- Msh2 (mutS homolog 2): acts upstream of or within, ISO | involved in, IBA

Further genes annotated to more specific terms (20):
Aicda Batf Ccr6 Cd40lg Ercc1 Exo1 Exosc3 Exosc6 Hspd1 Lig4 Msh6 Nbn Nfkbiz Pcyt1a Rnf168 Rnf8 Sanbr Swap70 Ung Xrcc4
